# cellular protein complex assembly

Organism: Homo sapiens
Source: Harmonizome dataset GO Biological Process Annotations 2015
Set type: biological process

The aggregation, arrangement and bonding together of a set of components to form a protein complex, occurring at the level of an individual cell. (Gene Ontology, GO_0043623)

Genes (267):
AARS2, ACAD9, ADRB2, ADRM1, AHCTF1, AIF1, ALDOB, ANG, ANGPT1, ANGPT4, ANLN, AP2S1, APCS, ARHGAP6, ARL2, ARL6, ATF1, ATP6V0A1, ATP6V0A2, ATP6V0A4, ATPAF2, AURKB, AURKC, AXIN1, BBS10,
BBS12, BCS1L, CADPS, CADPS2, CALR, CALY, CAND1, CAND2, CASQ1, CASQ2, CATIP, CCDC39, CCDC40, CCL5, CCT2, CCT6B, CD3E, CENPA, CENPC, CENPE, CENPF, CENPH, CENPT, CENPW, CHCHD5,
CHMP2A, CHMP4A, CHRNA3, CLINT1, CLU, COA1, COA3, COBL, COG4, COX10, COX11, COX14, COX15, COX18, COX19, CPAP, CRP, CRYAB, CSNK2B, CTTN, CYBA, DAB2, DIAPH1, DIAPH2, DMD,
DNAAF1, DNAAF11, DNAAF19, DNAAF2, DNAAF3, DNAAF4, DNAAF5, DNAAF6, DNM1L, DRC1, DTHD1, EGF, EID2, EPS15, EXOC8, FBXO5, FCHO1, FCHO2, FGA, FGB, FGF13, FGG, FKBP1A, FKBP4, FMOD,
GAS7, GREM1, GSN, HIP1, HLA-DMB, HLA-DRA, HSP90AA1, HSPA4, HSPD1, JAK2, KIF13A, KIF23, KIF4A, KIF4B, LONP1, LZTS2, MAF1, MAP10, MAP7D3, MAPK8IP2, MBD2, MICALL2, MID1IP1, MIS12, MKKS,
MLH1, MSRB1, MSRB2, MT-CO3, MTSS1, MYBPC3, MYH11, NCK1, NCK2, NDC1, NDUFAF3, NDUFAF4, NDUFAF5, NDUFAF6, NDUFAF7, NDUFS4, NDUFS5, NDUFS7, NDUFS8, NEFL, NLRP3, NLRP5, NRG1, NRG3, NSG1,
NSG2, NUBPL, NUP107, NUP153, NUP205, NUP93, NUP98, ODAD1, ODAD2, OOEP, OXA1L, PDE4D, PDE4DIP, PDGFC, PFDN6, PICALM, PIK3C2A, PILRB, POGZ, POMP, PREX1, PRLR, PSMD10, PSMD11, PSMD5,
PSMD9, PSMG1, PSMG2, PTK2, PTK2B, PXN, RAB1A, RAC1, RACGAP1, RAP1GDS1, RIC3, SCO1, SCO2, SDHAF1, SLC25A33, SMAD1, SMAD2, SMAD3, SMAD4, SNAP23, SNAP25, SNAP29, SNAP47, SNAP91, SPAG1,
SPMAP2, SPMIP6, SRC, SRP54, STRA13, STX4, SURF1, SYNJ1, TAFAZZIN, TBC1D20, TBCA, TCAP, TCIRG1, TCP1, TEKT2, TESPA1, TFAM, TGFB1, TGFBR3, TIMM21, TMED10, TMED2, TMEM33, TMEM70, TPPP,
TPR, TRAF2, TRPV4, TTC17, TTC19, TTN, TUBA1A, TUBA1B, TUBA1C, TUBA3E, TUBA4A, TUBAL3, TUBB, TUBB1, TUBB2A, TUBB2B, TUBB3, TUBB4A, TUBB4B, TUBB6, TUBB8, TUBD1, TUBE1, UBE2C, UBE2S,
UNC13B, UQCC1, UQCC2, UVRAG, VAMP1, VAMP3, VAMP4, VAMP7, VAMP8, VIL1, VMA21, WAS, WASF1, WASF3, WNT3A, ZFYVE9, ZMYND10

Link: http://amigo.geneontology.org/amigo/term/GO:0043623
